Dichelobacter nodosus: curated Gene Ontology annotations
Source: UniProt-GOA
Evidence codes: ISS sequence or structural similarity

pilus (cellular component, GO:0009289)
- fimA (Type IV major fimbrial protein FimA): located in, ISS

plasma membrane (cellular component, GO:0005886)
- fimP (Prepilin leader peptidase/N-methyltransferase): located in, ISS

aspartic-type endopeptidase activity (molecular function, GO:0004190)
- fimP: enables, ISS
